Homarus americanus: curated Gene Ontology annotations
Source: UniProt-GOA
Evidence codes: ISS sequence or structural similarity

GTPase activity (molecular function, GO:0003924)
- Q25008 (Tubulin alpha-1 chain): enables, ISS
- Q94572 (Tubulin alpha-3 chain): enables, ISS
- Q94570 (Tubulin alpha-2 chain): enables, ISS

cytoplasm (cellular component, GO:0005737)
- RPS27 (Small ribosomal subunit protein eS27): located in, ISS
